# nuclear replication fork

Organism: Candida parapsilosis CDC317
Source: Gene Ontology annotations
Aspect: cellular component
Evidence codes: IEA electronic annotation

The Y-shaped region of a nuclear replicating DNA molecule, resulting from the separation of the DNA strands and in which the synthesis of new strands takes place. Also includes associated protein complexes.

Genes annotated directly: located in, IEA (4):
- CAC2 (Cac2p)
- CPAR2_407680 (protein kinase activating protein)
- DNA2 (bifunctional ATP-dependent DNA helicase/ssDNA endodeoxyribonuclease)
- POL30 (proliferating cell nuclear antigen)

Further genes annotated to more specific terms (3):
- HYS2 (DNA-directed DNA polymerase delta subunit)
- POL3 (DNA-directed DNA polymerase delta)
- POL32 (DNA polymerase delta subunit)

Identifier: GO:0043596
Parent terms: is a replication fork; part of nuclear chromosome
Child terms with annotated genes: nuclear replisome (3)
